# molybdenum cofactor deficiency type A

Organism: Xenopus laevis
Source: Alliance of Genome Resources disease annotations
Evidence codes: IEA electronic annotation

A molybdenum cofactor deficiency that has material basis in homozygous or compound heterozygous mutation in the MOCS1 gene on chromosome 6p21.

Associated genes (1):
- mocs1.L (molybdenum cofactor synthesis 1 L homeolog): implicated via orthology, IEA based on MOCS1 (Hsa)

Identifier: DOID:0111164
Synonyms: combined deficiency of sulfite oxidase, xanthine dehydrogenase and aldehyde oxidase type A; MOCODA; MOCOD type A; molybdenum cofactor deficiency, complementation group A; SULFITE OXIDASE DEFICIENCY DUE TO MOLYBDENUM COFACTOR DEFICIENCY TYPE A
Parent terms: is a molybdenum cofactor deficiency
